Endometrioma
Homo sapiens, DisGeNET, all sources

UMLS: C0269102
Class: Neoplastic Process

Score 0.3 or more (161):
CYP19A1, ESR2, PTGS2, EGFR, NR5A1, IGFBP1, IL10, PGR, PLA2G2A, HDAC1, NR4A1, IGF1, ENPP1, PRL, ACTA2, AKR1B1, AREG, ARNT, BMP7, KLF9, C1R, CNR1, CPM, VCAN, CYB5A,
CYP26A1, CD55, AKR1C1, AKR1C2, DDX5, CFD, DIO2, HBEGF, DUSP1, ELAVL1, NR2F6, FBLN1, FBN1, FKBP5, FMO2, FOS, GPX3, NR3C1, HDAC2, HLA-DPB1, HSD17B1, HSD17B2, TNC, IFIT1, IFNGR1,
IGFBP6, RBPJ, IHH, IL1R1, IL7R, IL15, IMPA2, IDO1, ITGA2, ITGB1, ITGB8, KRAS, LAMB1, LTF, TACSTD2, MAOA, MAOB, CXCL9, NR3C2, NEFM, NTRK3, PAPPA, PAX2, MED1, PRLR,
PTGER2, PTGER4, PTGFR, RARB, RGS4, RORB, CCL1, CCL11, CCL22, SELENOP, SLC1A1, SLC20A1, SRD5A1, SRD5A2, SST, TAGLN, NR2F2, TGFB2, THRA, NR2C1, NR2C2, TRH, SPARCL1, STC2, AKR1C3,
NCOA1, SUCLG2, NRP1, CLDN1, MTA1, SLC16A6, CCNE2, MTA2, MED14, COPS2, MED17, CXCL14, NCOR1, GREB1, HS3ST3B1, NR1D2, MED16, ABCC9, UST, RASGRP1, TOB1, PLXNC1, ABCC4, OLFM4, CXCL13,
TXNIP, CD226, BRD8, SMPDL3A, DEPP1, DKK1, NCOA6, NEDD4L, DICER1, ITGB3BP, SLC7A8, LMOD1, TMT1A, ABI3BP, ANKRD1, MED4, MYLIP, SLC40A1, HERC5, KLF13, ERRFI1, SULF2, ANKH, RXFP1, NDNF,
ARHGAP28, DCSTAMP, SCGB3A1, OSR2, LRRK2, ANO4, CNIH3, RASL11A, FAM180A, MIR21, CDKN2B-AS1

Score 0.1 to 0.3 (1):
- AMH (anti-Mullerian hormone)

Score below 0.1, mostly text-mined (117):
- ESR1 (estrogen receptor 1)
- TNF (tumor necrosis factor)
- MUC16 (mucin 16, cell surface associated)
- IL1B (interleukin 1 beta)
- MT-CO2 (mitochondrially encoded cytochrome c oxidase II)
- AGRP (agouti related neuropeptide)
- CD68 (CD68 molecule)
- CYP2B6 (cytochrome P450 family 2 subfamily B member 6)
- HMOX1 (heme oxygenase 1)
- MMP9 (matrix metallopeptidase 9)
- TGFB1 (transforming growth factor beta 1)
- VEGFA (vascular endothelial growth factor A)
- ARTN (artemin)
- MTCO2P12 (MT-CO2 pseudogene 12)
- AKT1 (AKT serine/threonine kinase 1)
- FGFR2 (fibroblast growth factor receptor 2)
- GPER1 (G protein-coupled estrogen receptor 1)
- HOXA10 (homeobox A10)
- ICAM1 (intercellular adhesion molecule 1)
- IL6 (interleukin 6)
- MMP2 (matrix metallopeptidase 2)
- PTEN (phosphatase and tensin homolog)
- RELA (RELA proto-oncogene, NF-kB subunit)
- BRD2 (bromodomain containing 2)
- SLPI (secretory leukocyte peptidase inhibitor)
- SYT1 (synaptotagmin 1)
- ARID1A (AT-rich interaction domain 1A)
- FST (follistatin)
- PPARGC1A (PPARG coactivator 1 alpha)
- DNMT3L (DNA methyltransferase 3 like)
- GORASP1 (golgi reassembly stacking protein 1)
- WNK1 (WNK lysine deficient protein kinase 1)
- ADA (adenosine deaminase)
- ALDH1A1 (aldehyde dehydrogenase 1 family member A1)
- BIRC3 (baculoviral IAP repeat containing 3)
- XIAP (X-linked inhibitor of apoptosis)
- CCND1 (cyclin D1)
- BRCA1 (BRCA1 DNA repair associated)
- RUNX3 (RUNX family transcription factor 3)
- CD44 (CD44 molecule (IN blood group))
- CDH1 (cadherin 1)
- CRH (corticotropin releasing hormone)
- CRHR2 (corticotropin releasing hormone receptor 2)
- CTNNB1 (catenin beta 1)
- DNMT3B (DNA methyltransferase 3 beta)
- TYMP (thymidine phosphorylase)
- EDN1 (endothelin 1)
- EGF (epidermal growth factor)
- ERBB2 (erb-b2 receptor tyrosine kinase 2)
- ERBB4 (erb-b2 receptor tyrosine kinase 4)
- ETS1 (ETS proto-oncogene 1, transcription factor)
- F2RL1 (F2R like trypsin receptor 1)
- FGF10 (fibroblast growth factor 10)
- FOXO1 (forkhead box O1)
- MTOR (mechanistic target of rapamycin kinase)
- FSHR (follicle stimulating hormone receptor)
- GATA6 (GATA binding protein 6)
- MSTN (myostatin)
- GNRHR (gonadotropin releasing hormone receptor)
- LPAR4 (lysophosphatidic acid receptor 4)
- HMGA1 (high mobility group AT-hook 1)
- ID2 (inhibitor of DNA binding 2)
- IGF2 (insulin like growth factor 2)
- IL2 (interleukin 2)
- IL4 (interleukin 4)
- CXCL8 (C-X-C motif chemokine ligand 8)
- ITGAX (integrin subunit alpha X)
- LEPR (leptin receptor)
- SMAD2 (SMAD family member 2)
- MMP3 (matrix metallopeptidase 3)
- MTNR1A (melatonin receptor 1A)
- MYC (MYC proto-oncogene, bHLH transcription factor)
- NFKB1 (nuclear factor kappa B subunit 1)
- NGF (nerve growth factor)
- NINJ1 (ninjurin 1)
- NT5E (5'-nucleotidase ecto)
- PAEP (progestagen associated endometrial protein)
- ENPP3 (ectonucleotide pyrophosphatase/phosphodiesterase 3)
- PECAM1 (platelet and endothelial cell adhesion molecule 1)
- PHB1 (prohibitin 1)
- PPIA (peptidylprolyl isomerase A)
- PRELP (proline and arginine rich end leucine rich repeat protein)
- MAP2K1 (mitogen-activated protein kinase kinase 1)
- S100A8 (S100 calcium binding protein A8)
- CCL2 (C-C motif chemokine ligand 2)
- SSTR1 (somatostatin receptor 1)
- SSTR2 (somatostatin receptor 2)
- SSTR5 (somatostatin receptor 5)
- SYP (synaptophysin)
- THY1 (Thy-1 cell surface antigen)
- TIMP1 (TIMP metallopeptidase inhibitor 1)
- TP53 (tumor protein p53)
- UCN (urocortin)
- VEGFC (vascular endothelial growth factor C)
- RNMT (RNA guanine-7 methyltransferase)
- LPAR2 (lysophosphatidic acid receptor 2)
- CD163 (CD163 molecule)
- SCO2 (synthesis of cytochrome C oxidase 2)
- SRA1 (steroid receptor RNA activator 1)
- RAMP1 (receptor activity modifying protein 1)
- PAK4 (p21 (RAC1) activated kinase 4)
- PTP4A3 (protein tyrosine phosphatase 4A3)
- SIRT1 (sirtuin 1)
- IL37 (interleukin 37)
- SLCO4A1 (solute carrier organic anion transporter family member 4A1)
- SIAE (sialic acid acetylesterase)
- SMOC2 (SPARC related modular calcium binding 2)
- TET1 (tet methylcytosine dioxygenase 1)
- TSLP (thymic stromal lymphopoietin)
- UCN2 (urocortin 2)
- ZNF366 (zinc finger protein 366)
- TET3 (tet methylcytosine dioxygenase 3)
- MIR29C (microRNA 29c)
- MIR34A (microRNA 34a)
- MIR503 (microRNA 503)
- MIR504 (microRNA 504)
- MR1P1 (major histocompatibility complex, class I-related pseudogene)
